# Persistent Right Dorsal Aorta MP:0010572

Organism: Mus musculus
Source: Enrichr library MGI Mammalian Phenotype Level 4 2024
Set type: genes associated with a phenotype
Resource: http://www.informatics.jax.org/

Genes (14):
- Brd2 (bromodomain containing 2)
- Cert1 (ceramide transporter 1)
- Ece1 (endothelin converting enzyme 1)
- Ednra (endothelin receptor type A)
- Pax3 (paired box 3)
- Prrc2b (proline-rich coiled-coil 2B)
- Rpgrip1l (Rpgrip1-like)
- Setd5 (SET domain containing 5)
- Sh3pxd2a (SH3 and PX domains 2A)
- Sox4 (SRY (sex determining region Y)-box 4)
- Tfap2a (transcription factor AP-2, alpha)
- Tgfb2 (transforming growth factor, beta 2)
- Traf6 (TNF receptor-associated factor 6)
- Vegfa (vascular endothelial growth factor A)
